Organism: Bos taurus
Source: Gene Ontology annotations
Aspect: molecular function
Evidence codes: IDA direct assay; IEA electronic annotation; ISS sequence or structural similarity

Genes annotated directly (2):
- DLAT (dihydrolipoamide S-acetyltransferase): enables, IDA PMID:3117054; IEA; ISS
- PDHX (pyruvate dehydrogenase complex component X): enables, IEA

GO term: dihydrolipoyllysine-residue acetyltransferase activity
Catalysis of the reaction: N(6)-[(R)-dihydrolipoyl]-L-lysyl-[protein] + acetyl-CoA = N(6)-[(R)-S(8)-acetyldihydrolipoyl]-L-lysyl-[protein] + CoA.
Identifier: GO:0004742
Synonyms: dihydrolipoamide S-acetyltransferase activity
Parent terms: is a S-acetyltransferase activity; is a catalytic activity, acting on a protein
